# decreased protein galactosylation during vegetative growth

Organism: Schizosaccharomyces pombe
Source: PomBase single-locus phenotype annotations

A cellular process phenotype observed in the vegetative growth phase of the life cycle in which the galactosylation of one or more specific proteins, or of specific protein sites, occurs to a lower extent than normal. Protein galactosylation is the addition of a galactose residue to a protein amino acid.

Genes whose perturbation gives this phenotype (1):
- uge1 (UDP-glucose 4-epimerase Uge1): uge1delta (deletion, gel electrophoresis) PMID:19942659; uge1delta (deletion, Other) PMID:19942659

Identifier: FYPO:0007287
Synonyms: reduced protein galactosylation during vegetative growth
Parent terms: is a abnormal protein glycosylation during vegetative growth
